increased number of Rad52 foci at rDNA replication origins
Schizosaccharomyces pombe, PomBase single-locus phenotype annotations

A cell phenotype observed in the vegetative growth phase of the life cycle in which the number of DNA replication origins in ribosomal DNA at which the protein Rad52 (also called Rad22) accumulates is greater than normal.

Identifier: FYPO:0004819
Synonyms: increased number of Rad22 foci at rDNA replication origins; increased number of Rad52 foci at rDNA replication origins during vegetative growth; increased number of Rad52 foci at ribosomal DNA replication origins
Parent terms: is a increased number of Rad52 foci during vegetative growth

Genes whose perturbation gives this phenotype (1):
- dcr1 (dicer): dcr1delta (deletion, Chromatin immunoprecipitation experiment) PMID:25417108
